# negative regulation of RNA binding (GO:1905215)

Organism: Homo sapiens
Source: miEAA, GO Annotations indirect mature

microRNAs (17):
- hsa-miR-92b-3p
- hsa-miR-4680-3p
- hsa-miR-367-3p
- hsa-miR-363-3p
- hsa-miR-200c-3p
- hsa-miR-4427
- hsa-miR-219a-2-3p
- hsa-miR-200a-3p
- hsa-miR-25-3p
- hsa-miR-5187-3p
- hsa-miR-4647
- hsa-miR-92a-3p
- hsa-miR-219b-3p
- hsa-miR-4662b
- hsa-miR-32-5p
- hsa-miR-4426
- hsa-miR-576-3p
